17804718-Table1
Homo sapiens, Harmonizome dataset GeneSigDB Published Gene Signatures

Study: PMID:17804718
Link: http://genesigdb.org/genesigdb/signaturedetail.jsp?signatureId=17804718-Table1
Set type: PubMedID
Association: gene-PubMedID associations by PubMedID of publication reporting gene signature
Measurement: association by data aggregation

Genes (114):
ACADSB, ALDH2, ARHGAP11A, ASPM, AURKB, BIRC5, BRCA1, BUB1B, C3, CA4, CASP2, CASP3, CAV1, CBFB, CCNA2, CCND2, CCNF, CD36, CDC23, CDCA3, CDK1, CENPA, CENPE, CENPF, CHEK1,
CKS1B, CRYM, CXCL12, CYP39A1, DBF4, DHFR, DLEU2, DPEP1, ECH1, ECT2, ELOVL1, EZH2, FMO1, FMR1, FOXM1, FXYD1, GMNN, GRIN1, GSN, GSTM1, H2AZ1, HELLS, HMMR, HOXC8, KIF11,
KIF22, KIF23, KIF4A, KPNA2, KPNA4, LMO2, LPL, LTA, MAD2L1, MAP1B, MCM10, MCM2, MCM3, MCM4, MCM6, MELK, MEOX2, MKI67, MLYCD, MPC1, MRPL39, MSH6, MTBP, NDRG2, NEK2,
PAICS, PCNA, PHF6, PLK4, PLPP3, POLA1, POLE, POLE2, PRIM1, PRIM2, PTPRB, RAD21, RAD51AP1, RBBP6, RBBP7, RBL1, RBM3, RFC5, RRM1, SERPINF1, SGO1, SHCBP1, SKP2, SLBP, SLC25A19,
SMARCA5, SPAG5, STMN1, SUV39H1, TACC3, TFDP1, TK1, TNXB, TOP2A, TUBB, TYMS, UHRF1, UQCRFS1, VIL1
